microRNA set: RP11-145G20.1
Species: Homo sapiens
Database: miEAA, NPInter precursor

microRNAs (1):
- hsa-mir-206
